Organism: Homo sapiens
Source: miEAA, NPInter mature

microRNAs (79):
- hsa-miR-1-3p
- hsa-miR-1183
- hsa-miR-1193
- hsa-miR-1200
- hsa-miR-1257
- hsa-miR-1262
- hsa-miR-1264
- hsa-miR-1294
- hsa-miR-1301-3p
- hsa-miR-1324
- hsa-miR-142-3p
- hsa-miR-143-3p
- hsa-miR-148a-3p
- hsa-miR-148b-3p
- hsa-miR-149-3p
- hsa-miR-150-3p
- hsa-miR-152-3p
- hsa-miR-16-2-3p
- hsa-miR-183-3p
- hsa-miR-186-3p
- hsa-miR-192-3p
- hsa-miR-193a-3p
- hsa-miR-195-3p
- hsa-miR-200c-3p
- hsa-miR-205-3p
- hsa-miR-2054
- hsa-miR-206
- hsa-miR-2116-3p
- hsa-miR-223-3p
- hsa-miR-300
- hsa-miR-3065-3p
- hsa-miR-30a-3p
- hsa-miR-30d-3p
- hsa-miR-30e-3p
- hsa-miR-3130-3p
- hsa-miR-3165
- hsa-miR-3168
- hsa-miR-33b-3p
- hsa-miR-340-5p
- hsa-miR-342-3p
- hsa-miR-34b-3p
- hsa-miR-371a-3p
- hsa-miR-372-3p
- hsa-miR-373-3p
- hsa-miR-377-3p
- hsa-miR-379-3p
- hsa-miR-380-3p
- hsa-miR-381-3p
- hsa-miR-410-3p
- hsa-miR-411-3p
- hsa-miR-4282
- hsa-miR-4299
- hsa-miR-431-3p
- hsa-miR-4316
- hsa-miR-4324
- hsa-miR-4325
- hsa-miR-4328
- hsa-miR-488-3p
- hsa-miR-496
- hsa-miR-501-3p
- hsa-miR-519e-3p
- hsa-miR-548c-3p
- hsa-miR-548k
- hsa-miR-548p
- hsa-miR-548s
- hsa-miR-548t-5p
- hsa-miR-548u
- hsa-miR-550a-3p
- hsa-miR-551b-3p
- hsa-miR-579-3p
- hsa-miR-589-3p
- hsa-miR-613
- hsa-miR-616-3p
- hsa-miR-633
- hsa-miR-643
- hsa-miR-7-1-3p
- hsa-miR-7-2-3p
- hsa-miR-889-3p
- hsa-miR-9-3p

microRNA set: TOMM70A
